# Hyperphosphaturia

Organism: Homo sapiens
Source: Enrichr library DisGeNET
Set type: genes associated with a disease
Resource: https://www.disgenet.org

Genes (38):
- COA7 (cytochrome c oxidase assembly factor 7)
- MT-TN (mitochondrially encoded tRNA asparagine)
- COA5 (cytochrome c oxidase assembly factor 5)
- KL (klotho)
- MAPK3 (mitogen-activated protein kinase 3)
- CTNS (cystinosin, lysosomal cystine transporter)
- ATP7B (ATPase copper transporting beta)
- COX14 (cytochrome c oxidase assembly factor COX14)
- CASR (calcium sensing receptor)
- PER2 (period circadian regulator 2)
- TACO1 (translational activator of cytochrome c oxidase I)
- COX20 (cytochrome c oxidase assembly factor COX20)
- SLC34A1 (solute carrier family 34 member 1)
- HNF4A (hepatocyte nuclear factor 4 alpha)
- SLC34A3 (solute carrier family 34 member 3)
- EHHADH (enoyl-CoA hydratase and 3-hydroxyacyl CoA dehydrogenase)
- COX6B1 (cytochrome c oxidase subunit 6B1)
- PTH1R (parathyroid hormone 1 receptor)
- ENPP1 (ectonucleotide pyrophosphatase/phosphodiesterase 1)
- NHERF1 (NHERF family PDZ scaffold protein 1)
- SLC17A1 (solute carrier family 17 member 1)
- ALDOB (aldolase, fructose-bisphosphate B)
- COX10 (cytochrome c oxidase assembly factor heme A:farnesyltransferase COX10)
- PTH (parathyroid hormone)
- COA8 (cytochrome c oxidase assembly factor 8)
- SFRP4 (secreted frizzled related protein 4)
- OCRL (OCRL inositol polyphosphate-5-phosphatase)
- CDC73 (cell division cycle 73)
- DMP1 (dentin matrix acidic phosphoprotein 1)
- FGF23 (fibroblast growth factor 23)
- GCM2 (GCM transcription factor 2)
- PET100 (PET100 cytochrome c oxidase chaperone)
- FASTKD2 (FASTK mitochondrial RNA regulator 2)
- MT-TS1 (mitochondrially encoded tRNA serine 1 (UCN))
- CLCN5 (Cl-/H+ antiporter 5)
- SCO1 (synthesis of cytochrome C oxidase 1)
- SLC2A2 (solute carrier family 2 member 2)
- MEN1 (menin 1)
